homeostasis, dataset: 3q8sv
Homo sapiens, Enrichr library Enrichr Users Contributed Lists 2020

Set type: gene lists contributed by users
Resource: https://maayanlab.cloud/Enrichr

Genes (42):
NIP7, DECR1, DNER, ARHGDIB, LRRC10, KLHL22, FGD5, DYNLL2, GAMT, NHP2, TELO2, CEACAM19, ERC2, F3, ANAPC16, NTNG2, MYO9B, DNLZ, BEST1, RSPH3, HAAO, PRRT4, PLXNA4, KRTAP19-3, SLC1A4,
CBL, GPR87, ARID1A, KRTAP19-1, MBOAT7, NEK6, KNOP1, STK40, CYP39A1, KRTAP19-6, RPP21, TAS2R7, ZSCAN20, ZNF653, FRMD3, DDX54, KRTAP19-5
